Organism: Danio rerio
Source: Gene Ontology annotations
Aspect: molecular function
Evidence codes: IBA biological aspect of ancestor; IEA electronic annotation

Genes annotated directly (1):
- zmp:0000001127 (zmp:0000001127): enables, IEA; IBA

GO term: interleukin-12 receptor binding
Binding to an interleukin-12 receptor.
Identifier: GO:0005143
Parent terms: is a cytokine receptor binding; is a growth factor receptor binding
